# cardiac amyloidosis

Organism: Rattus norvegicus
Source: Rat Genome Database disease ontology annotations
Evidence codes: ISO sequence orthology

This is a disease in which cardiac tissue is infiltrated by amyloid fibrils. Patients with cardiac amyloidosis commonly develop diastolic and systolic dysfunction, progressive heart failure (HF), arrhythmias, and symptoms of orthostatic hypotension.

Genes annotated directly (2):
- Pkp2 (plakophilin 2): ISO from ClinVar PMID:25351510
- Ttr (transthyretin): ISO from ClinVar PMID:12351683

Identifier: DOID:9000299
Synonyms: amyloid cardiomyopathy; amyloid heart disease; amyloid heart muscle disease; amyloidosis of heart; senile cardiac amyloidosis
Parent terms: is a amyloidosis
